Organism: Candida albicans SC5314
Source: Gene Ontology annotations
Aspect: biological process
Evidence codes: IBA biological aspect of ancestor; IEA electronic annotation

Genes annotated directly (3):
- STU2: acts upstream of or within, IEA
- KAR3 (Kar3p): acts upstream of or within, IEA
- CAALFM_C602640CA (uncharacterized protein): involved in, IBA

Further genes annotated to more specific terms (4):
KIP1, ASE1, NUF2, TUB4

GO term: mitotic spindle elongation
The cell cycle process in which the distance is lengthened between poles of the mitotic spindle. Mitotic spindle elongation begins during mitotic prophase and ends during mitotic anaphase B.
Identifier: GO:0000022
Synonyms: spindle elongation during mitosis
Parent terms: is a spindle elongation; is a mitotic cell cycle process; part of mitotic sister chromatid segregation; part of mitotic spindle organization
Child terms with annotated genes: mitotic spindle midzone assembly (3); mitotic spindle formation (spindle phase one) (2)
